Compound: nomifensine
Species: Homo sapiens
Database: DrugCentral

Targets (9):
- HBA1 (hemoglobin subunit alpha 1): pKm 4.678; enzyme
- HBB (hemoglobin subunit beta): pKm 4.678; enzyme
- HRH1 (histamine receptor H1): pKi 5.57; gpcr
- HTR1A (5-hydroxytryptamine receptor 1A): pKi 5.93; gpcr
- MAOA (monoamine oxidase A): pKm 2.947; enzyme
- MPO (myeloperoxidase): pKm 3.963; enzyme
- SLC6A2 (solute carrier family 6 member 2): inhibitor; mechanism of action; pKi 7.67; transporter
- SLC6A3 (solute carrier family 6 member 3): inhibitor; mechanism of action; pKi 7.31; transporter
- SLC6A4 (solute carrier family 6 member 4): pKi 5.85; transporter
